CFAP65 (Homo sapiens): relations recorded in MSigDB transcription factor motif sets

CFAP65 has its expression controlled by AR; FOXO4; GATA1; LEF1; REPIN1; STAT5A; STAT5B; TFAP4; TP53.